malate dehydrogenase activity
Xenopus laevis, Gene Ontology annotations

Catalysis of the reversible conversion of pyruvate or oxaloacetate to malate.

Identifier: GO:0016615
Parent terms: is a oxidoreductase activity, acting on CH-OH group of donors
Child terms with annotated genes: malic enzyme activity (4); L-malate dehydrogenase (NAD+) activity (3)
Aspect: molecular function
Evidence codes: IEA electronic annotation

Genes annotated directly: enables, IEA (4):
mdh1b.L mdh2.S mdh1.S mdh2.L

Further genes annotated to more specific terms (4):
me2.L, me3.L, me1.L, me2.S
